Unclassified class c gpcrs (GPCR-C-U)
Drosophila melanogaster, FlyBase gene groups

Identifier: FBgg0000209
Parent terms: subgroup of Class c gpcrs (GPCR-C)

Members (5):
CG31760, CG32447, CG43795, CG44153, smog
